# SIX4

Organism: Mus musculus
Source: Enrichr library JASPAR PWM Mouse 2025
Set type: genes with a predicted binding motif of a transcription factor near the promoter
Resource: https://jaspar.elixir.no/

Genes (2500):
Rin1 Lcn6 Pcdhb4 Slc25a44 Mstn Rnf212b OR8G3 Rptor Faim OR2AK2 DEFB125 Rbp3 Ccdc12 Gpank1 Zfp629 Ptgdr Stk24 Dhfr Ankrd34c Spata31g1 Loxl3 Vsig10l Plekhs1 Senp8 Lfng
Cd200r1 Ctr9 Krt1 Macc1 Pygb Gsdmc Golph3l Slc35f2 Bcas1 Mrpl13 B3gnt5 Nwd2 Isca1 Cxxc1 Ralgds TAS2R13 Abcb11 Btbd10 Btbd16 Med31 Nanos2 Smim9 Sptbn2 Brwd3 Vasp
Dcaf8 Ccdc117 Awat2 Hsd17b14 Spats1 Ccdc150 Ube2j1 Pold1 Polg2 Myh15 Rbm28 Mt3 Copb2 Slc25a21 SERPINB1 Klk5 Jakmip1 Gnai3 Cul4b Rsbn1l Triobp Pigh Cxcr5 Blnk C2cd2l
Ubxn2a Apom Rundc3a Shcbp1 Hnrnpc Zfp513 Tpd52l1 Zfp551 Slc22a13 Fbxw11 Xcr1 ERVFRD-1 Usp32 Ifnl2 OR5H15 Uqcrh Liph Cmc1 Il7r Trim45 Slc5a8 Spef2 Cfap276 Dip2a Sos1
Rnase4 Ocm Slc12a8 DEFB105B Dido1 Mmp13 Cdc5l Ppp4r3b Rhbg Pola1 Nat8 Ttf2 Mrpl16 Vmo1 Ubxn2b Dnaaf11 Col6a3 DEFB116 Smox Zhx2 Plppr2 Atf7ip Dnase1l3 Hao1 Slc15a3
Sec24c Dhx32 Plaa Gab2 Ly6l FAM90A19 Cd300lf Or8b3 Gucy1b1 Pfkl Pdcl3 Tktl2 Chrna10 Kbtbd6 Nit1 Or9a4 KRTAP13-3 Spryd3 Abcb6 Nrl Tspyl4 Calca Scrn3 Bend2 Cep164
Clstn1 Efhb Pfkfb2 Ear3 Chordc1 Bmp10 Slc2a5 Tie1 Or6n1 Fam3d Pkn1 Masp1 Dcaf1 Rgs1 Odf2l Stk11 BUB1B-PAK6 Nrde2 Slc9a7 Cav3 Slc44a5 Arhgef16 Naa40 Pxmp2 Ccdc83
Ogfod1 Krt4 Flot1 Tex48 Or10ad1 Dhrs3 Pgr Zfp865 SLC9C2 Snurf Hmgcs1 Fmo4 Pomgnt2 Rabgap1 Sema4g Cilp2 Msantd5 Tmem39b Mettl16 Wipf3 Zfpm1 Lamtor5 Nkiras2 Nanos1 Mpeg1
Gja8 Stk39 Zscan26 Irgm1 Rgs3 Ccsap Blzf1 Lrrc17 Vps8 Tnfaip1 Nol6 Fam229b Gba2 Stat4 Mroh2b Med18 Krtap26-1 Cyp2u1 Inca1 Fgl1 Sgta Mosmo Gpa33 Gapdh Chia1
Rtl1 Acly Nbeal1 Ppp6c Tsr2 Pdia3 Olr1 Syce1l Gorab Zer1 Lrrc71 Ccdc159 Champ1 Wbp2nl Gabra2 Foxb2 Cngb1 Zkscan1 Usf1 Ensa Dnai3 Xaf1 Nkx6-1 Dennd4c Spmap2
Rpia Rgl2 Pikfyve Lrp10 Carmil2 Slc2a6 Inpp4a Ano8 Nup58 Ccr1 Nckap1l Klk1 Rangrf Marcol H2bc13 Tpx2 Nagk OR2T5 Sack1g Tmem81 Knl1 Cxcr4 Phf11 Klrd1 Mageb18
OR5L1 Cbr1 Palld Tspyl5 Kcne2 Sike1 Larp1b Edar Themis2 Slc2a8 Ccdc68 Abhd14a Bmp15 Glod5 E2f6 Tfcp2 OR8H3 Sostdc1 Snd1 Vwce Cd247 Mapk12 Alms1 Plpp1 Anapc1
Msn Catsper2 Pitrm1 B9d2 Ibtk Tatdn1 Uba2 Ndufb7 Zbtb5 Fpr1 Stx18 Ifit1bl2 Tamm41 Gns Lasp1 Cmbl Colec11 Aadacl4 Drc12 Lrit2 Mtx1 Tmem45a Arhgap32 Kcna5 Ebf2
Llgl2 Sult2a1 Zgpat Tmem14a LOC107987479 Olfml1 Mthfd1 Kcnv2 Dync2h1 Cep43 Fgf13 Gnb4 Or10a3 Lgmn Zbtb8b Edil3 Krt26 Raet1e OR2A1 Calhm3 Pde7b Tex14 Amacr Pde6a Pank2
Ccdc112 Lhcgr Pcdha4 Bpnt1 Alx4 Cdh10 Soat1 OR4X2 Kirrel3 Zkscan6 Cpt1c Mettl24 Ndufb9 MZT2B Rexo1 Melk Zfp553 Gpr39 Ndufa3 Phactr1 Dnajc13 Pkp1 Med7 Ccdc60 Syndig1
Fkbp7 Pitpnb Dcst1 Psd2 Ccdc89 DDTL Cox7b2 Scn11a Rd3l Rps8 Cnrip1 Swt1 Rad51b Brd9 TAS2R14 Cwc25 Eif4ebp2 Mamdc4 OR5A2 Fut7 Sgk3 Mrpl34 Slc39a14 Tedc2 Mat1a
Gpx3 Phax Arhgef7 Magea10 Tmem242 Or51e1 Hace1 Adora2a Rad51c Armcx5 Flvcr2 Slc18a1 Iffo1 Kctd18 Lsm5 Foxk1 Hnmt Dnah2 Echdc1 Tubb4a Myo15a ZNF429 Comp Igfbp2 Galnt18
Trp53rkb Alpk3 Cdca8 Ptprh Atp6v1g3 DCAF4L2 Colq Spag17 Mrps30 Gmfb Mdfic Cnn2 Selplg Txk Alkbh8 Casq1 Or5d3 Hc Glipr1l1 Naa60 Psmc5 Tssk3 Lyzl6 Or6k2 Adamts20
Senp1 Rnf125 Rbm38 Fpr2 Slc19a3 Cenpq Radx Tdrd1 Fam246a Drd4 Moap1 Ahrr SPINK9 Igsf1 Il13ra1 Tbp Emid1 Pex10 Impg2 Lmntd1 Prss54 Nrcam Or5m9 KRABD1 Ints6l
Grid2ip Casp9 Defa6 Ermn Tcf7l2 Zfp42 Arhgef38 Deptor Btg4 Sh2d1b1 Gtpbp3 Cdc26 Adam12 Abcd4 Drd5 Kcnn3 Fcsk ISOC2 Crkl Styx Tma16 Chchd5 Klf8 Trex2 ZNF892
Sfta2 Pdha1 Lum Pvalb Gprc5c Pxk Or5al1 RBMY1D Stx5a Ago4 Rasgrf2 Cmc4 Fxyd3 UGT1A3 Zscan18 Polr1a Or6c76 Adgb Kctd11 Rab6b Unc93a Bola1 Plk5 Fbxl12 Tceanc
Plvap Rwdd4a Zkscan17 Or51q1 Cep250 Zfp639 Ankrd40cl Nt5c3b Nr2c2ap Or10d3 Klhl10 Rims4 Emb Hsdl1 C1ra SLFN11 Cfap61 Creb3l4 Tmem69 Tspan17 Ugt3a2 Ldoc1 Eed Or5d14 Spam1
Mrpl19 Denr Eef1b2 Prpf18 Syngap1 Lhx4 Cxcr1 Etfb Mss51 Dntt Spata4 Ogfr Samd4b Hcls1 Ms4a18 Lvrn Rag2 Hif3a Trim43b Cyp1a2 Recql Kcnk1 Septin12 Coq9 ZNF831
Slc7a2 Hmx2 Mrpl41 Tigit Immp2l Fancl Phyhd1 Uqcrc2 Nipal1 Jarid2 Peli1 Bcr IGFL4 Baiap2l2 Ankrd13a Nlrp9b Rpl10l Sigmar1 Fbxw20 Calr Tmem240 Sh3bp5l Uty Metap1d Sulf1
Slc37a2 Daw1 Rpl36 Ccdc179 Calcr OR5K4 Xcl1 Bcat1 Aldh8a1 Dand5 Crybb1 Ttc5 Ogfrl1 Nars1 Abcf3 Asz1 Slc47a1 Magix Nostrin Pik3ap1 Supv3l1 Kif3c Rnf7 Crybg3 OR5T2
Spata6l Clec4g Sh3d19 Slx4ip Psmb1 Pde1a Krtap11-1 Glcci1 Fhip2a Ttll7 Noc2l Or8k1 Ddi2 Rell2 Odf1 Muc5ac Klf1 Lrtm3 Eif3d KHDC1L Lnx2 Ccdc57 Bcl11b Hacd3 CEACAM21
Svep1 Prkar1b H2ap KRTAP4-12 Bud13 Tada1 Omd Slc6a18 Aldh7a1 Ankrd13c Ppt2 Insrr Klhl21 Or5d18 Lzts1 Mefv Plppr3 Maml2 Tgds Alpk1 Psmg1 Taar1 Ankrd44 Galk2 Atg10
Or5m11 Tigar Pxdn Nup54 Metap1 Stx12 Hsd3b1 HLA-DMB Ascl3 Mc3r Plac8 Atp8a2 Sowaha Clec2d Mindy4 Psd3 Sltm Rnase12 Hfe Arhgap9 OR4C6 Eif3g Alx1 Dnaaf1 Dll3
Cbx7 Noc3l Mcemp1 Babam2 C1qc Usp3 B3gat3 Nampt Dnaaf3 Oas1b Papss2 Erc2 Cdc20 Nudt13 Gnat2 Gemin8 Rasgrp4 Naif1 Syt3 Btla Tln1 Kcnj13 Or52l1 Vsig10 Supt20
Fhip1b Capn5 Lclat1 Or51m1 OR7G1 Slc17a8 Zswim1 Slc11a2 Fastkd5 Stpg1 SSX4B Ifi211 Umps CYP3A5 Or1j1 Aldoc Kcnrg H2bc18 Coro2a VN1R5 Muc20 Orc5 Smarca1 Amph Prkcg
Moxd1 Zscan2 Wdr89 Mpg Pkig Adrm1 C4bp Cldn2 Fasl Ywhae Rmnd5b Trmu Hand1 Rbsn Phospho2 Nutf2 Gna14 Iho1 FAM72D Mfap5 Trmt1l CALML5 Plin4 OR7G2 Sdhb
Psca Bcl2a1a Krt33a Myzap F9 Ccin Tmem128 Cimap1a Inpp5d KRTAP10-11 Mogat2 Ifngr1 P2ry12 Apol6 SERHL2 Fan1 Gcgr Sycp2l Frem3 Hmces Gal3st3 ATP5MGL Tuba1b Pglyrp1 Sohlh1
Tekt1 Mybpc1 Usp9y Bean1 Iba57 Snrnp200 Gnai2 Ecrg4 Zp2 Cxcr2 Hbs1l Or5b3 Atp6v1g2 Nup133 Prpf4 Slc17a4 Phb2 DNAH7 Ca12 Vbp1 A1cf Clec10a Atf4 OR4C16 Coil
Trp53bp1 Actr1b Or10a2 Cldn7 Xrn1 Spink7 Bglap Dck Garin4 Or52a5 Csgalnact1 Cfap221 Grxcr2 Ptpn22 Tirap Cimap1d Exoc3 Ptch2 Chmp1b Ccl8 Exo5 Hsd17b8 Sptbn5 Cep85l Rnf223
Cd209b Fcer2a Tas2r146-ps1 Tinagl1 Or4d2 Serpinb9 Srpk3 Pzp2 Csta1 Cdca7l Spock2 Dusp12 OR52E6 Egr2 Ntmt2 Pck2 Dnah14 Pou5f2 Suox Zfp382 Fuca1 Pdzrn4 Kcnj8 Fam240b Cnbd2
Slc28a2 Cops6 Gfap Sugt1 Mst1r Fzr1 Irx4 Pdyn Efcab3 Clcn3 Eogt Mad1l1 Samd8 Lman1l Mroh5 Pot1a SERPINA3 Il15 Fam120b Zfp319 Tmt1a Eci2 Atf6 Arl5b Thada
Pierce1 Tas2r139 Gbp6 Mapre2 Or52n4 Pcdha8 Zbtb42 Rara ACSM2B Hoxa11 Serpinb6a Fam91a1 Cyp4b1 Sucla2 Pcdhb7 Ddx17 Cabp4 Il2ra PPP1R2B Syn2 Dtx3 Sirpb1a Frk Csf1 Arhgap1
Pfdn2 Cmtm6 Psmd13 Il10ra Krtap29-1 Efnb3 Pkd1l2 Ppp1r3c Spag8 Clvs1 Tex47 SLCO1B1 DEFB118 Tet1 Sox9 Tmem92 Tmem209 Ccdc28a Zbtb16 Cd4 Nyap2 Nsmce3 Gng2 C1qa C1qtnf5
Epor Gimap6 Snrnp70 Mycbpap Fa2h Dync2i2 Gml Jam2 Bcl2l13 Vta1 Strit1 Kdelr2 Gtf3c6 Stard4 Sardh Tarm1 Iffo2 ZNF845 Ppm1b OR4A16 Sec61a1 Bpifb4 LILRB5 Pcdha11 Dffa
TNFRSF10D Hapln2 Sycp3 Nfilz Ctsz Fgfr1 Rnf123 Vldlr Sap18 Gcm2 Ostf1 Wdtc1 Srsf4 Ftsj1 Spata13 Rela Ccdc78 Chchd2 Csf2 Ndufb6 Fblim1 Dpp9 Neu4 Zc3h7b CT45A10
Klhl7 Fbxo17 Odf2 Cbln2 VN1R4 Igdcc4 Samsn1 Rap1gap2 Hoxa7 Tg Tnip2 Elane Fam171a1 Calml4 Sipa1l1 Trnau1ap Pcdhb5 Arb2a Ganab Rgs11 Wbp2 Sgsh Fbxo40 Rbbp6 C3ar1
Etv3l Glyat Slc9a1 Perp OR4X1 SGO2 Chd6 Ccdc61 Emc10 Ermap Fbxw9 Mindy3 Phyhipl Mapk1ip1l Hcn1 Jpt2 Lratd1 Gtf2h1 Btbd1 Mex3c OR5P3 Calhm4 Rab3a SETSIP Gabrp
OR5F1 Heatr1 Wdcp Prob1 Cfap210 Mbd4 D5Ertd579e Akr1d1 L3mbtl1 Or51b4 H2al3 Gpr141 Scd1 Oxct1 Arhgap6 Or2w1 Bpifa1 Klrg1 Hirip3 Des Zfp36l1 Kynu OR7D4 Cngb3 Fshb
Dph2 Gmeb2 Slc8a1 Fabp12 Dnajc14 Cdh6 Ccdc62 Rab39b Pou3f4 Brcc3 Hagh OR52I1 UTP14C Scn1a Pogz Lhfpl5 Plxdc1 Disp1 Gnal Lrcol1 CCDC169-SOHLH2 Loxhd1 Alkbh6 Cela3a Copa
Nsmf Adprm Sbk3 PPP1R2C Cars1 Cfap126 Syt13 Ube2u Scpppq1 Rbm34 Plgrkt Tox4 Rnf128 Cnga4 Pate2 Spop Tbc1d22b Diaph2 Crtam Ttc38 Gabarapl1 Sectm1b Cpa4 Ttc6 Mdfic2
Selenop Ctnnd2 Rlig1 Kcns3 Nr2f2 Rbm4 Tspan11 Tfip11 Rora TCP10L Trim55 Agr3 Wrap73 Or6c65 Fgl2 Cttn Slco2b1 Ufc1 Clec12a Dync2i1 Nhlh2 Cxxc5 Kcne4 Myo1h Map4k5
Spg7 Pla2g4a Sult6b1 Phkg2 Gfi1 Tlr7 Cdrt4 Hcrt Cd300c Cyp2e1 C1qtnf1 Or10g9 Optc Thoc2 Fam107a Scamp3 Ccdc38 Eya2 Rpl7l1 Kif18a Nucks1 Rbmxl1 Lrmda Ebpl Pigm
Cenpv Or1n1 Adcy8 Hhipl2 Rcbtb1 Selenom Tgm5 Rnase1 Timm8a1 Gpnmb Ppm1f Pmepa1 Ubl4a Katnip Lyset Tes Ptpn3 Ciao3 TAS2R60 Fmr1nb Lnpk Ficd Mtbp Clstn3 Ephx1
Ssu72 Trabd2b Spink8 SLC60A2 Acot1 Lcn8 Idh1 Tssk4 Tmem174 Smim29 Bltp3b Tiprl Gpr160 Sybu Dtna Cryba2 Laptm4b Tbxas1 Gga1 Dcun1d1 Pdcd6 Cep104 Prnp Ppp2r2d Dmtf1
Scrn1 Foxq1 Snx6 Abcc2 Ncstn Myg1 Serpinb13 SLCO1A2 Cfap263 Dqx1 Slc39a13 Vdac3 FAM9B Gpr87 Mitf Glt6d1 Ifng Fbp1 Apobec4 Slc19a1 Rfxank Abhd14b Zfp775 Nmur2 Klk6
Ripk4 Nab2 Ctdsp2 Osr2 Trmt2a Arid1a Smim12 Kcnh8 Nhej1 Txn2 Aplp1 Zdbf2 Mpzl3 Adam20 Pappa Cct6b Fbxo16 Septin6 Zc3h12b Prr18 Or4e1 Palm3 Cipc Mx1 Mllt10
Lair1 Cdo1 Efemp1 Fabp2 Kplce Zfp28 Ssr3 Meig1 Clrn3 Ptpru Osgep Dusp7 Itpripl1 Gfpt2 Prss51 Ninj2 Men1 Shbg Asic2 Sh3rf2 Dhx36 Atp6v1e1 Fancc Spink1 Slc14a2
Carns1 Tcap Polr1d Drc5 Prickle1 Cbx1 Mgat4d Grm5 LY75-CD302 Sptlc3 Rab33a Polk Alyref Pih1d2 Slc25a25 Majin Ddi1 Cuedc1 Ccdc34 Cxcr6 Hsh2d Qpctl Bach2 Svs3a Slc22a1
Ldlr Kdg4 Apol7a Styk1 Ermard Mterf4 Mob3b Pacsin3 Aqp6 Gimap8 Tor3a Aoc1 Dnm1l Ankfy1 Tigd5 Aph1b Nkiras1 Zcchc13 Rdh16 Trpm2 Trpc7 Ubl7 Noxo1 Amtn Pnkd ZNF395
Trim31 Rbm15 Stmnd1 Eif3f Bend4 Zc3h3 Sdad1 Lcn10 Slc25a37 Rnd2 Dnm2 Snrpd2 Dhdds Diaph3 Cldn25 Gdf15 Rps14 Fam3a Pdcd2 Rab4b Selenbp1 Mto1 Pkdcc Slfn5 Flg2
Tmem79 Cwc27 Gtpbp2 Bex3 Adgrg4 Soat2 Ftsj3 Espnl Gpc5 Kpna4 Smim44 Lrp12 Rere Abhd12 Arpc5 Dnajc17 Rnf41 Dffb Prpf8 Slc45a1 Sspn Slamf1 SPATA31F1 DYNLT1 Samd7
Mknk2 Gpr55 Mbl2 Pgap3 Foxi2 Med9 Rpp40 Pakap Grap2 Txnrd3 Slc6a11 Svip Pdlim7 Bloc1s6 Cdpf1 Or4c15 Oosp1 Or2v1 Gprasp1 Gsap Wdr76 Loxl4 Aldh3b1 Usp13 Psmb3
Nipal3 Trim5 Ttc12 Tmem185b Nkapd1 Ccn4 Gc Nutm1 Myo5b Inhbc OR12D3 Kif20b Catspere1 Cacnb3 Vdac2 Hint1 Ccdc136 Rassf10 Abhd8 Fbxo4 Fhip1a Lyg2 Rassf3 Trmt6 Rassf6
Or9k2 TAS2R10 Rsu1 Tmem50b Agmo Nav2 Gabpb2 Fam234a Fam178b Myadm Vps13a Ptger1 Maea Taok2 Aatf Psmc4 Zfp786 Abcb1b Acrv1 Armc5 Dcaf11 Gnpda2 Ptgr2 Vstm4 Kif23
Adgra2 Esd Mvp Ect2l Tmem41b Gbp5 Ang TCL1B Rb1cc1 Muc15 Mrps34 Mtus1 Zfp64 ZNF233 Galnt17 Lrrc46 Pisd Csrp2 Medag Spcs2 Pmpcb Mtrf1l Bag1 Mkks LY6S
Epha7 Map1lc3a RNF113A Slc43a2 Ptprq Defb36 Nol8 Prr16 Entpd1 Zfyve19 Akr1b10 OR4C46 Ice2 Agk Cpne3 Npr2 Prl Eif1ax Tbc1d4 Sfxn5 OR14A2 Gpc6 Anxa3 Teddm1a Adra1b
OR14C36 Ifne Hmgn1 Mdh2 Ppt1 Cytl1 Pon2 Spmap1 Fam107b Ern2 Spx Stk4 Scp2d1 Mrpl10 Or3a1 Ccdc33 Gjd4 Dmap1 Ccng1 Rtn4 Vps13c Eps8l1 Eif1b Vps41 Ropn1l
Faxdc2 Tmem167 Tnrc6c Nsun2 Mcts1 Prss2 Wnk3 Prss27 Kcnn1 Cenpp Atp6v1c1 Dmac2 Lct Slc10a3 Prom2 Rbm25 Mroh2a ZNF878 Kif3b Septin1 Gpsm1 Slc27a4 Zmat3 Ptpn9 DEFB119
Adprs Bricd5 Retreg3 OR8U1 GNG5B Zcchc7 Iqgap3 Ca1 Ces1g Bbs4 Hormad1 Lrif1 Senp5 Pomt1 CES3 Stard3nl Cenph Or51b6 Spint4 Lrr1 Cdh15 Zswim2 Olfml3 Pnliprp1 Kmt5a
Ube4a Atg4d Ifna7 Tex29 Slc6a12 Fxyd1 Igf2 Cpne7 Sipa1l3 Cep44 Eef1g Tm4sf20 Itga8 Il36b Galnt12 Aqp3 Sun5 Gpr161 Agbl3 Ropn1 Or10x1 Dnaaf6 DYNLT2 Ros1 Rpap1
Arl5c Shh Cacng3 Pdpk1 Abcg8 Dusp10 Pcp2 Txnl1 KRTAP4-5 Ptrh2 Or4f17 Ikbkg Wdr20 Baz1a Pcare Cd300e Aste1 Stxbp3 Kif1b Rad54l Or4d10 Ramac Nxpe3 Gli1 Krt78
Atp6v0e Pde10a Trpm5 Sh3bp4 Mfsd2a Otud7b Ccdc17 Mblac1 Selenok Ireb2 Scnn1g Cd48 Nlrc4 Agxt OR10AG1 Napsa Htr3a Lats2 Ift22 Etf1 Il17f Sstr2 OR1I1 Mrap2 Sde2
M6pr Uchl3 Pigg Myo1e Aplnr Lipt1 Gemin5 Bhmt2 Spmip4 Ubox5 Cnot3 Aadat Uqcc2 ZNF420 Dpy19l4 Tnfrsf19 Gatad1 Dnal1 Tpo Csf3r Vps33a Myrip Ackr1 Tmem218 Dpep2
Psma1 Gdpd2 Gpr107 Ap2s1 Aifm3 Atl2 Tbce Nhlrc3 CYP4F8 Reg4 Zdhhc7 Stil Abitram Entrep1 Chchd2l2 Bltp1 Nkx2-2 Nme7 Znfx1 Dgat2l6 Ppfia1 Palb2 Icos Or6s1 Stimate
Telo2 Clrn1 Mrpl30 Fam161a Fscn1 Vps28 ADH1B Figla Tagln2 Frey1 SLC25A52 Rtp4 Mtg1 Steap4 Ikzf3 Tmprss11a Ptn DEFB107A Gbp2 Atp5po Senp2 Aipl1 Dhrs2 Tmem9 ZNF251
Dlgap1 Rps6 Spata9 Nps Adgrl4 Eva1c Arel1 Rps7 Or10v1 Rfx1 Vps36 Tlr1 Gpr34 CLCA4 St6galnac4 Cxcl10 Naa80 Cxcl16 Aldh1a1 Slc33a2 S100a9 Tspan15 Or2y1 Kcnma1 Sele
Exo1 Ercc5 Percc1 Xpnpep1 Obp2b Crnkl1 Lztr1 Gramd1c Slfn14 Sgce Arhgap24 Mipep Mtr Rbm17 Or6c70 Nanos3 Arf6 Mcam Lyrm2 Klk11 Kif1c TGIF2LY Las1l Pgcka1 Fgf17
Atp6v1b2 Ube2z Ythdc2 Ttc23 Rhbdd2 OR7A17 Armc1 Slc13a1 Nrp1 Sec14l4 Fdps RHCE Gkn2 OR10H2 Morn2 Tmtc3 Spag6 Cdkn2d Scn10a Faap20 Megf8 Aen Klhl34 Chrm1 Wfdc13
Capza1 Mpz Celf2 Selenow OR9H1 Arhgap22 Abracl Chrna2 Csnk2b Ing4 Apex1 Fam180a Or8d1 Folr2 Plod3 TAS2R40 Adamdec1 FMC1-LUC7L2 Tnfrsf12a Lrp11 Or2d2 Fcamr Serpinb7 Mei1 Tcp11l2
Mterf2 Orm2 Rnf39 Layn Adipor2 Rnf130 Il17rd Hnf4g Idua Nppa Ip6k1 Rgs18 Ssmem1 Zc3hav1 Actc1 Ppp1r37 Atad2 Drd1 Wfdc2 Lrig2 Klrc1 Trim40 Tnnt3 Pcdh20 Or8d2
Dsg1a ZNF34 Tcea2 Thra Ndufc1 OR4C45 Kcnt1 Kifc1 Uqcc5 Mon1b Zfp346 ZNF724 Gpr139 Xkrx Rnf115 Trafd1 Or4b1 Gpr156 Errfi1 Marchf8 Tatdn3 Trarg1 Mrm1 Eif4a3 Cpne2
Sphkap Fcf1 Hoxc6 Dnajc22 Fndc11 Letm2 Dscam Hoxc12 Tex22 Rbp7 Vwc2 Eva1a Pigo Ddx18 Extl3 Zfp672 M1ap Muc19 Ada Cyb561d1 Mrgbp Slc10a6 Cnpy4 Cd5l Or5an1
Rpl18a Nlrp6 Gnl3l REG1A Tpm3 Cd209a Spmip3 Cplane2 KRTAP4-3 Or52n2 Plac1 Arhgef2 Disc1 Ly6e Slc34a1 Kng1 Ccdc181 B2m Ereg Itfg2 S100a5 MIURF Tmprss4 SPIN2B Luc7l
Pcdhb2 Meikin Ccdc106 Rsph6a Tlx2 Tmprss11d ZNF627 Cd55 Lnx1 Rpl15 Cenpt Prkaa2 Or2h1 Hook3 Cyp7b1 Cytip Cyth1 Chchd4 Cyp26b1 Eif3j1 Il27ra Or56a3 Zbtb48 Atf3 Taf6 Arhgap15
Brat1 Sgcg Cdadc1 CLDN34 Nop58 Prkcq Nabp2 Serpine3 Ntrk3 Erbb3 Prkg1 Tpsb2 NT5C1B-RDH14 Ankrd6 Or5k3 Sirt1 Sgpp2 Pdhx Rnase9 Emilin2 Cst3 Zfp770 Angel1 TAF1L Cd52
Havcr1 Ncoa3 Il36a Ccdc186 Hsp90aa1 Arhgap11a Ugt2a1 Or2i1 Samd12 Pstpip1 Elmod3 Cdh19 Gsto2 Gdi2 Slc25a5 Tnni3 Serpina9 Prdx5 Vsig10l2 Hrc Gmps Rbm42 Slc35a1 Ints1 Cog4
Sytl2 Gbp4 Potefam1 Gnpnat1 Tmem200c Sntb2 Fank1 Gstm1 Abtb1 H2ac4 Syce3 Kansl3 Cox5b Fam120a GUCA1ANB-GUCA1A Ankrd33 Dct Kcnn2 C2cd4d Hsph1 Ccr2 ZNF780A Rpl35 Smg5 Klhl6
Ckm Vnn1 Hbq1a Hacd4 Pde6h Usp51 Ids Vars1 Dctn5 Lmcd1 Ccdc97 Rcn1 Ncoa6 Dnaaf9 Ptpmt1 Rnpepl1 Slc36a2 Ybx2 Coasy Pcdh17 Smim3 Cldn20 Acot11 Mrgprf Fbxo8
Hand2 Arl14ep Pcdhga8 Dapk3 Ptpre Atrn Ino80e Vwa5a Shb Pkm Pnkp Erich2 Hapstr2 Ccdc8 Mcfd2 Ndufs1 Ano3 Nlrp4e Astn2 Ldlrap1 Kera Atg4c Sh3rf1 Mettl15 Tpr
Psmc3 Gpatch4 Apbb1ip Stx16 Mlc1 Ndufaf1 Cers2 Tppp OR7E24 Pla2g6 Pnma5 Hao2 Foxn2 Srd5a2 Dsc3 Krtap5-2 Dnaaf5 TRIM22 Tns4 Gria1 Nek11 Sdc4 Hcfc2 Rab7b Ubr3
Zbtb12 Slc37a4 Max Ubap2 Ppp1r3a Mob3c Mrgprx1 Tnfrsf14 Vsig4 Stac3 Tigd4 Gstp1 Slc25a31 Elf3 C8b SLC22A9 Slamf9 Eif3k Proser1 Themis Ogfod2 Acp2 Fgf9 Cish Enpp4
C4a Slc67a1 Spmip10 Zap70 Smim10l1 Ndufaf6 Dpp4 Cep290 Arl6ip1 Cabcoco1 Ankrd37 Dusp28 Ranbp1 Ift20 Cdh5 CYP4F2 Efcab5 CYP4F12 Pip5kl1 P2ry14 Ap3s2 Eef1d Zxdc Fbf1 Kiss1
Itgb5 LOC112694756 Tas1r3 Or51f1 Wnt5a Tcf20 Zbtb32 Pcdh8 Mylk2 Ddr2 Rfc3 HBA2 Bnip3 Or9i1 Amn1 Tnfaip8l1 FAM25G Or11h7 Or52m1 Dkc1 Siva1 Lmo1 Mocs2 Dctpp1 ZNF561
Meox1 Rlbp1 Per2 Bcas3 GGTLC1 Or8k3 Pdss1 Zfp287 Vps53 Rph3al CES2 Prkra PRR23B Tmem239 Pkn2 G3bp2 Arhgef25 Dhrs13 Ube2f Tpd52l2 Spns1 Trim24 Cep72 OR51V1 Six1
Golt1b Ssh1 Troap Pip5k1a Notch1 Cdk7 Ptprk ZNF169 Tmem217b Rbks Aldh3b2 Trim38 Ccdc141 Ccl19 Ugt1a6a Abca3 G6pc1 Trip13 Parp16 Pyroxd1 Degs2 Lrrk2 Sepsecs Golt1a SIAH1
Urb1 Steap3 Simc1 GYPE Zfand1 CLEC4C Gcm1 Svbp Myo9a Klk4 Atg12 Abcd3 Naaa Lrrc41 Mterf1a Pole4 Mfap1a Cul7 Sec14l2 Cmas Pou2f1 OR5P2 Rp9 Pnpo F2r
Tmem177 Plekha8 Mycbp Sting1 Ppp1ca Cdk10 Heatr9 Arl9 Trim26 PRAMEF7 Zbtb20 Snf8 Styxl1 Lrrfip2 Meltf Krtap4-1 Dpagt1 Or2a14 Nmrk1 Or5m3 Sptlc2 Twist2 Cdk15 Ccdc200 ZNF713
Mc1r Ugt1a7c Txndc11 Lmtk3 Uap1 Ccdc85a Nr4a3 Cmss1 Sh3gl3 Acbd3 Dlc1 CMTM2 Krt20 Rbm41 Baz2a Mef2b Cilk1 Mast3 Rtraf Tchhl1 Atad1 Zfp830 Pla2g4c Cacng6 Fsd1
Plscr1 Btbd18 Dcaf13 Senp7 Cd274 SERPINB3 Slc38a1 Cd96 Ppp3r1 Gdi1 Zfp263 Wdr43 Pcyox1 Ptgs2 Polr3c Gm21992 Or2ag2 Osbpl2 Zbtb6 Rhod Dpp10 Slc35h1 Samd10 Pabpc4 Slc35a2
OR5M1 OR5W2 Pja1 ZNF839 Ganc Cxcl3 Slc6a20b Zfhx3 Ddx20 Coq8a Lamc3 Abcb5 Adgrg7 Cartpt Zc3h7a Ca9 Zfp24 Galt Or2l13 Fastk MS4A6A Agpat4 Dcstamp Tmem205 Pgm1
Fem1c Serpine1 Mtx2 Zc3h10 C1s1 Or2f2 Tbc1d9b Arhgap29 Rbms3 Ddx56 Shq1 Minar2 Pomgnt1 Gzmb Hs1bp3 Fam186b Cops2 Or52r1 Abca5 Sco1 Cwc22 Niban1 Ptger2 Ccr8 Tesc
Fgf10 Slain2 OR5T3 LRRC37A2 Slc2a4 Caml Tbc1d15 FTL H4C15 Pcdha9 Fsip2 Arhgap36 Gfral Smc1a Phpt1 Capn11 Kat6b Babam1 Thnsl2 Snx16 Arpp19 ALPP Msl3l2 Slc18a2 Ash2l
Slc26a11 Pam16 Alkbh2 Ncapg Zbtb26 Klrb1 Fxyd4 Hps5 Ceacam18 Krtdap Ppp3ca Or8b12 Cyfip1 Tsc22d4 Commd8 Or4k15 Wfs1 Cd1d1 Acad10 Areg Bub1b Slc4a5 Dcst2 Tubg1 Paqr6
ZNF77 Tlcd3a Pla2g2c Uspl1 Ddias Traf3ip3 ANXA8L1 Syt15 Polr1e Dmbx1 Hrnr Rmdn2 Mtpap Mtfmt SERPINA1 Allc Krt77 Tk2 Eif3a Akap13 Vps39 Smim40 Rbm45 Gimap7 Cbx2
Sorcs2 Zrsr2 Gcfc2 Ghrl Sil1 OR8G5 Nfatc4 Polr3h Dkk1 Mdm4 Nr1h3 Klhdc2 Kpna2 Sf3b3 Dnase2a Ppp2r5a Hsd17b11 Lima1 Foxi3 Dmxl2 Wdr7 Npsr1 Ccdc73
